transport vesicle
Mus musculus, Gene Ontology annotations

Any of the vesicles of the constitutive secretory pathway, which carry cargo from the endoplasmic reticulum to the Golgi, between Golgi cisternae, from the Golgi to the ER (retrograde transport) or to destinations within or outside the cell.

Identifier: GO:0030133
Synonyms: constitutive secretory pathway transport vesicle
Parent terms: is a cytoplasmic vesicle; part of endomembrane system
Child terms with annotated genes: trans-Golgi network transport vesicle (40); COPI-coated Golgi to ER transport vesicle (2); transport vesicle membrane (261); clathrin-sculpted glutamate transport vesicle (7); exocytic vesicle (328); piccolo-bassoon transport vesicle (2)
Aspect: cellular component
Further genes annotated only to more specific terms: 404
Evidence codes: IBA biological aspect of ancestor; IDA direct assay; IEA electronic annotation; ISO sequence orthology; ISS sequence or structural similarity

Genes annotated directly (17):
- Ankrd27 (ankyrin repeat domain 27): is active in, IBA | located in, IDA PMID:19745841
- Ap1ar (adaptor-related protein complex 1 associated regulatory protein): is active in, IBA | located in, IEA; ISO
- Ap1g2 (adaptor protein complex AP-1, gamma 2 subunit): located in, ISS; IEA; ISO
- Azin2 (antizyme inhibitor 2): located in, ISS; IEA; ISO
- Bloc1s3 (biogenesis of lysosomal organelles complex-1, subunit 3): located in, ISS; IEA; ISO
- Bloc1s5 (biogenesis of lysosomal organelles complex-1, subunit 5, muted): located in, IEA; ISS; ISO
- Bloc1s6 (biogenesis of lysosomal organelles complex-1, subunit 6, pallidin): is active in, IBA | located in, ISS; IEA; ISO
- C1qtnf5 (C1q and tumor necrosis factor related protein 5): located in, IDA (part of pigmented retinal epithelium) PMID:17122142; IDA (part of ciliary epithelium) PMID:17122142
- Chp1 (calcineurin-like EF hand protein 1): located in, ISS; ISO
- Cnst (consortin, connexin sorting protein): is active in, IBA | located in, ISS; IEA; ISO
- Exoc4 (exocyst complex component 4): located in, IDA PMID:12738960
- Kcnq1 (potassium voltage-gated channel, subfamily Q, member 1): is active in, IDA PMID:23154976
- Nmnat2 (nicotinamide nucleotide adenylyltransferase 2): located in, IDA PMID:30909324; IDA PMID:38282024
- Nrsn1 (neurensin 1): is active in, IBA | located in, IEA
- Nrsn2 (neurensin 2): is active in, IBA | located in, IDA PMID:16527258; IEA
- Rab11a (RAB11A, member RAS oncogene family): is active in, IBA
- Vamp7 (vesicle-associated membrane protein 7): located in, IDA PMID:19745841

Genes annotated directly: located in, IEA (32):
Sprr2a3, Ceacam1, Cdk16, Sprr2a1, Tor1a, Crisp3, Myrip, Septin4, Avp, Arfgef3, Wfs1, Atp6v1a, Pcsk1, Ovgp1, Cpe, Exoc3l, Pcsk2, Cpa3, Oxt, Gnas, Nptx1, Hck, Defa4, Vgf, Chga,
Nts, Crisp1, Rab3a, Spx, Il33, Sfta2, Scg3

Genes annotated directly: located in, IEA; ISO (14):
- Tmem168 (transmembrane protein 168)
- Galnt15 (polypeptide N-acetylgalactosaminyltransferase 15)
- Yipf3 (Yip1 domain family, member 3)
- Syt13 (synaptotagmin XIII)
- Yipf1 (Yip1 domain family, member 1)
- Plekhf2 (pleckstrin homology and FYVE domain containing 2)
- Crispld2 (cysteine-rich secretory protein LCCL domain containing 2)
- Cav2 (caveolin 2)
- Yipf2 (Yip1 domain family, member 2)
- Laptm5 (lysosomal-associated protein transmembrane 5)
- Bgn (biglycan)
- Fgfrl1 (fibroblast growth factor receptor-like 1)
- Erg28 (ergosterol biosynthesis 28)
- Atp13a2 (ATPase type 13A2)

Genes annotated directly: located in, ISO (5):
- Aph1b (aph1 homolog B, gamma secretase subunit)
- Aph1c (aph1 homolog C, gamma secretase subunit)
- Fgfr3 (fibroblast growth factor receptor 3)
- Fgfr4 (fibroblast growth factor receptor 4)
- Sspn (sarcospan)
